Gene list: Positive Regulation of Synapse Assembly (GO:0051965)
Species: Homo sapiens
Database: Enrichr library GO Biological Process 2026
Set type: genes annotated to a Gene Ontology biological process
Resource: http://www.geneontology.org/

Genes (43):
- SLITRK1 (SLIT and NTRK like family member 1)
- AMIGO3 (adhesion molecule with Ig like domain 3)
- DLG5 (discs large MAGUK scaffold protein 5)
- PTPRD (protein tyrosine phosphatase receptor type D)
- IL1RAPL1 (interleukin 1 receptor accessory protein like 1)
- WNT7A (Wnt family member 7A)
- LRRC4B (leucine rich repeat containing 4B)
- SLITRK2 (SLIT and NTRK like family member 2)
- LRRTM3 (leucine rich repeat transmembrane neuronal 3)
- BDNF (brain derived neurotrophic factor)
- CLSTN3 (calsyntenin 3)
- NLGN3 (neuroligin 3)
- SRPX2 (sushi repeat containing protein X-linked 2)
- SLITRK6 (SLIT and NTRK like family member 6)
- EPHB3 (EPH receptor B3)
- NLGN1 (neuroligin 1)
- AGRN (agrin)
- LRRC24 (leucine rich repeat containing 24)
- LRRC15 (leucine rich repeat containing 15)
- SEMA4A (semaphorin 4A)
- LRRTM4 (leucine rich repeat transmembrane neuronal 4)
- NRXN1 (neurexin 1)
- EPHB1 (EPH receptor B1)
- CUX2 (cut like homeobox 2)
- RTN4RL2 (reticulon 4 receptor like 2)
- GRID2 (glutamate ionotropic receptor delta type subunit 2)
- CLSTN2 (calsyntenin 2)
- GPRASP3 (G protein-coupled receptor associated sorting protein family member 3)
- SLITRK4 (SLIT and NTRK like family member 4)
- NLGN2 (neuroligin 2)
- SLITRK3 (SLIT and NTRK like family member 3)
- SLITRK5 (SLIT and NTRK like family member 5)
- IL1RAP (interleukin 1 receptor accessory protein)
- AMIGO2 (adhesion molecule with Ig like domain 2)
- LRRTM1 (leucine rich repeat transmembrane neuronal 1)
- CLSTN1 (calsyntenin 1)
- AMIGO1 (adhesion molecule with Ig like domain 1)
- SEMA4D (semaphorin 4D)
- EPHB2 (EPH receptor B2)
- RTN4RL1 (reticulon 4 receptor like 1)
- SYNDIG1 (synapse differentiation inducing 1)
- GHRL (ghrelin and obestatin prepropeptide)
- VSTM5 (V-set and transmembrane domain containing 5)
